# peptidyl-lysine dimethylation

Organism: Homo sapiens
Source: Harmonizome dataset GO Biological Process Annotations 2023
Set type: biological process
Association: gene-biological process associations from curated gene annotations
Measurement: association by literature curation

The methylation of peptidyl-lysine to form peptidyl-N6,N6-dimethyl-L-lysine. (Gene Ontology, GO_0018027)

Genes (10):
SETD7 EHMT2 SETD2 SETD4 SETBP1 EHMT1 SETD3 ASH1L CSKMT SMYD2

Link: http://amigo.geneontology.org/amigo/term/GO_0018027
